Gene set: Ewing's sarcoma of bone
Species: Homo sapiens
Database: Enrichr library DisGeNET
Set type: genes associated with a disease
Resource: https://www.disgenet.org

Genes (9):
- NEURL1 (neuralized E3 ubiquitin protein ligase 1)
- ABCC3 (ATP binding cassette subfamily C member 3)
- ERBB2 (erb-b2 receptor tyrosine kinase 2)
- WLS (Wnt ligand secretion mediator)
- RAF1 (Raf-1 proto-oncogene, serine/threonine kinase)
- NEU1 (neuraminidase 1)
- ABCC1 (ATP binding cassette subfamily C member 1 (ABCC1 blood group))
- RNASE3 (ribonuclease A family member 3)
- MARCKSL1 (MARCKS like 1)
